Organism: Homo sapiens
Source: ChEA3 tissue library, adipose
Content: genes co-expressed with the factor in samples of this tissue

Co-expressed genes (300):
CFAP97D1 IZUMO2 DNAJC10 RP5-1000K24.2 ZKSCAN3 CTB-134H23.3 GSG1 PARP15 BCL2L14 PACRGL LPAL2 CCDC150 C4orf36 ZNF660 OR7E94P RP11-809N15.3 OLA1P3 ZNF716 P2RX5-TAX1BP3 RP11-624J6.2 CYP2B6 PCLAF ACOXL WFDC8 RP11-169L17.3
SLC13A5 ODF2L OPHN1 SPC25 PCDHA9 ZNF620 SFT2D2 STMND1 GPR82 ZNF585B LRRC57 XKR9 CTD-2542C24.2 C17orf75 TNFRSF9 HELB HERC2P5 MAB21L3 HERC2P8 MTND5P12 NCMAP UTS2B ZNF365 AL354828.1 MAST1
C2orf81 FIRRM CYSLTR1 TBC1D32 RP11-526A4.1 HRG SLC35E3 RP11-231P20.2 ZNF713 L2HGDH SLCO1A2 ZNF519 ZNF665 TMEM45A AGBL1 ADAM3A AL023806.1 GABRB3 CEACAM22P RNFT2 SULT1B1 CFAP54 ZNF556 IDO2 GNG4
FAM227A NEDD4 ATP1B4 KPNA5 MTND5P35 ACBD7 NOS2P3 MTND5P32 AP1S3 AL354828.2 TMEM212 TMEM52B TMEM182 CDC20B RP11-153M7.3 PEX26 PRR19 AC012513.4 ORC4 SLC9A4 FSIP2 BLOC1S6 PTGES3L ABI2 CA5A
MAS1 TBC1D8B SH2D3A MTCO1P1 FRK HAMP OR4A14P IYD ZNF554 TYW5 MTND1P14 HTN3 FUT8 ZNF724 E2F3P2 ASTN2 ANKRD36BP2 ATP9B TCEANC2 DCDC1 RASEF ZNF439 ABHD12B RP11-566K19.12 CYP3A43
RNF115 TERB1 ADGRG4 C12orf76 CHRNB4 AC110926.4 RP4-701O16.5 CLNK PCDH11Y MIPOL1 RP11-208P4.1 MTBP CCDC125 LINC02898 SFTPB FTO RPS6P20 KIF3A TCF23 AKR1D1 KLF2P4 SGSM1 WDPCP HNRNPA1P40 FAM241A
ZFP42 HHLA1 PDE4C PLA2G2C POU2AF1 TMPRSS11BNL SEH1L SPIRE2 MORC4 OR7D2 DENND2C ZC3H11D ADGRF1 LRRK1 ZNF774 GYG2P1 BCL2L15 TMEM236 RPAP2 NSRP1 ELOCP33 FLACC1 RP11-44D5.1 MYT1L SLC19A4P
CCL28 SLC5A5 HHLA2 RIMS2 GABRB2 CYB5R5 LIN28A RP11-2I17.1 GLB1L3 MDS2 ATXN3 CFAP74 SULT2A1 ZNF470 FBXL18 PGM5P2 AP006285.1 AP006285.2 KCNA7 ESCO2 PAK1 VSIG1 CDHR4 AL049794.1 SPEF2
LRTOMT AL356289.1 MTCYBP13 CHAF1B RP11-153I24.5 CTC-539A10.7 ANKRD30B WDR87 AC009967.3 GMEB1 RHBG AC016712.1 ZNF486 UGT3A1 GLRA3 NIPAL1 ADAMTSL3 HOPX ADAM29 HTR1D KCNJ6 C9orf85 PRR27 ZNF114 STK33
SLC6A20 ZNF639 PNPT1 MTCYBP3 SCGB3A2 QTRT2 PAEP LDHBP1 ZNF431 ST8SIA5 UNC80 CRX SLC28A2 ZBTB8A MOBP MCF2L2 ARHGEF9 GNRHR2 MTND5P24 AC111200.2 AC008565.1 RP11-455G16.1 GOSR1 MTND5P13 DDX18
MTCYBP20 AC010287.1 PCDH11X ZNF793 FAM228B CA6 CHST9 UPB1 NIBAN3 SLC26A8 CIBAR1P2 NOS1 ATP10B TMEM116 HYKK CFAP92 IMPG2 GFI1B GABPB2 AGBL4 MS4A18 LRRC37A9P PDE6A PRRG4 RP11-1217F2.9
MGC2752 NR1I3 FUT2 ACKR2 HRH4 MTND5P19 TSBP1 OR5AU1 PPP5D1P KIAA1328 DAND5 NADSYN1 SV2C ZNF347 PABIR3 ABCC13 AP005901.1 SPATS2 RP11-331G2.6 REL ADGRD2 KIF6 HMGB1P39 ASB3 PPIP5K2

Transcription factor: ZNF681 (zinc finger protein 681)
